Organism: Homo sapiens
Source: Orphanet rare diseases and associated genes

Associated genes (3):
- FREM2 (FRAS1 related extracellular matrix 2): disease-causing germline mutation(s), PMID:18671281
- GRIP1 (glutamate receptor interacting protein 1): disease-causing germline mutation(s), PMID:22510445
- FRAS1: disease-causing germline mutation(s), PMID:23473829

Disease: Fraser syndrome
A rare congenital malformation mainly characterized by unilateral or bilateral cryptophthalmos, syndactyly and urogenital anomalies.
Identifier: ORPHA:2052
Parent terms: is a Syndromic anorectal malformation; is a Cryptophthalmia; is a Multiple congenital anomalies/dysmorphic syndrome-intellectual disability; is a Multiple congenital anomalies/dysmorphic syndrome without intellectual disability; is a Rare syndromic genetic deafness; is a Syndromic renal or urinary tract malformation; is a Genetic multiple congenital anomalies/dysmorphic syndrome-intellectual disability; is a Genetic multiple congenital anomalies/dysmorphic syndrome without intellectual disability
